microRNA set: Highly expressed in iPSC skin
Species: Mus musculus
Database: miEAA, Cellular miRNAome Highly expressed mature

microRNAs (14):
mmu-miR-21a-5p mmu-miR-22-3p mmu-miR-302d-3p mmu-miR-26a-5p mmu-miR-148a-3p mmu-miR-92b-3p mmu-miR-10b-5p mmu-miR-302b-3p mmu-miR-302a-3p mmu-miR-191-5p mmu-miR-99b-5p mmu-miR-302a-5p mmu-miR-10a-5p mmu-miR-92a-3p
